# prevention of polyspermy

Organism: Mus musculus
Source: Gene Ontology annotations
Aspect: biological process
Evidence codes: IBA biological aspect of ancestor; IDA direct assay; IMP mutant phenotype; ISO sequence orthology; ISS sequence or structural similarity

The negative regulation of fertilization process that takes place as part of egg activation, ensuring that only a single sperm fertilizes the egg.

Genes annotated directly (6):
- Adam24 (ADAM metallopeptidase domain 24): acts upstream of or within, IMP PMID:19670298
- Plat (plasminogen activator, tissue): involved in, ISS; ISO
- Zp1 (zona pellucida glycoprotein 1): involved in, IBA
- Tpst2 (protein-tyrosine sulfotransferase 2): acts upstream of or within, IMP PMID:21339297
- Astl (astacin like metalloendopeptidase): involved in, IDA PMID:22472438; IBA
- Zp2 (zona pellucida glycoprotein 2): involved in, IDA PMID:22472438; IBA

Further genes annotated to more specific terms (2):
Myh9, Nlrp5

Identifier: GO:0060468
Synonyms: negative regulation of fertilization involved in egg activation; polyspermy block
Parent terms: is a negative regulation of fertilization; part of egg activation
Child terms with annotated genes: cortical granule exocytosis (2)
